dTMP kinase activity
Saccharomyces cerevisiae S288C, Gene Ontology annotations

Catalysis of the reaction: dTMP + ATP = dTDP + ADP.

Identifier: GO:0004798
Synonyms: thymidylate kinase activity
Parent terms: is a deoxynucleoside phosphate kinase activity, ATP as phosphate donor
Aspect: molecular function
Evidence codes: IBA biological aspect of ancestor; IDA direct assay; IEA electronic annotation; IGI genetic interaction; IMP mutant phenotype; RCA reviewed computational analysis

Genes annotated directly (1):
- CDC8 (bifunctional thymidylate/uridylate kinase): enables, IDA PMID:19540237; IMP PMID:19540237; IDA PMID:6088527; IMP PMID:6088527; 6 more
